Organism: Homo sapiens
Source: Harmonizome dataset ENCODE Transcription Factor Binding Site Profiles (part 2 of 2)
Set type: transcription factor binding site profile
Association: gene-transcription factor binding site profile associations by binding of transcription factor near transcription start site of gene in cell line
Measurement: transcription factor DNA-binding by ChIP-seq

Genes, continued:
MIR3193 MIR31HG MIR320B1 MIR330 MIR33B MIR3609 MIR3613 MIR3614 MIR3615 MIR3618 MIR3648-1 MIR3651 MIR3654 MIR365A MIR3663 MIR3678 MIR3687-1 MIR375 MIR3908 MIR3913-1 MIR3913-2 MIR3925 MIR3939 MIR3940 MIR3960
MIR425 MIR4253 MIR4262 MIR4291 MIR4294 MIR4322 MIR4323 MIR4434 MIR4439 MIR4440 MIR4443 MIR4472-2 MIR4479 MIR4488 MIR449A MIR449B MIR449C MIR4500HG MIR4505 MIR4513 MIR4514 MIR4515 MIR4531 MIR4536-1 MIR4540
MIR4638 MIR4647 MIR4649 MIR4652 MIR4658 MIR4664 MIR4666A MIR4672 MIR4674 MIR4677 MIR4678 MIR4683 MIR4686 MIR4687 MIR4690 MIR4695 MIR4709 MIR4712 MIR4738 MIR4739 MIR4740 MIR4746 MIR4749 MIR4750 MIR4757
MIR4761 MIR4783 MIR4784 MIR484 MIR548Q MIR548W MIR567 MIR589 MIR601 MIR614 MIR615 MIR630 MIR632 MIR636 MIR638 MIR646HG MIR663A MIR663B MIR708 MIR759 MIR762 MIR769 MIR770 MIR9-1 MIR92B
MIR935 MIR937 MIRLET7I MIS18BP1 MISO1 MITD1 MIX23 MKKS MKS1 MLEC MLF2 MLLT10 MLLT10P1 MLLT11 MLNR MMAA MMGT1 MMP10 MMP11 MMP16 MND1 MNMIP1 MOAP1 MOB1A MOB3A
MOB3B MOGAT1 MOGS MON1A MORC2-AS1 MORC4 MORF4L1 MORF4L2 MORN3 MORN4 MORN5 MOSPD3 MOV10 MPC1 MPG MPLKIP MPND MPV17 MPZL1 MREG MRGPRF MRGPRG MRGPRG-AS1 MRGPRX4 MRI1
MRM1 MRM3 MRNIP MROH8 MRPL1 MRPL10 MRPL11 MRPL12 MRPL14 MRPL17 MRPL30 MRPL34 MRPL36 MRPL38 MRPL39 MRPL4 MRPL41 MRPL42 MRPL46 MRPL51 MRPL58 MRPS11 MRPS12 MRPS16 MRPS2
MRPS23 MRPS27 MRPS28 MRPS30 MRPS33 MRPS34 MRPS5 MS4A15 MS4A6E MS4A8 MSC MSI1 MSL3 MSN MSRB1 MSRB3 MST1 MST1P2 MT1DP MT1IP MT3 MTDH MTERF1 MTF1 MTFMT
MTFP1 MTFR1 MTFR1L MTG1 MTHFD1L MTHFD2 MTHFS MTMR1 MTMR3 MTMR4 MTMR6 MTMR9 MTMR9LP MTNR1A MTOR MTRES1 MTRNR2L1 MTTP MTUS1 MTX1 MUC1 MUCL1 MUCL3 MUS81 MVB12A
MVP MXI1 MYBL1 MYBPH MYC MYCBP2 MYCBPAP MYCL MYCN MYCNOS MYEOV MYH10 MYH16 MYH7B MYL12A MYL6 MYL6B MYL9 MYLIP MYLK-AS1 MYLK4 MYO15B MYO18A MYO19 MYO1B
MYO1D MYO1F MYO1H MYO3A MYO5A MYO7A MYOCD MYOD1 MYOF MYOG MYOM3 MYORG MYRF MYSM1 MZF1 MZT2A MZT2B N4BP2 NAA20 NAA38 NAA50 NAA80 NAAA NABP2 NADK2
NAE1 NAGK NALF1 NANOS2 NANS NAP1L1 NAPA NAPB NAV2-AS4 NAXD NBL1 NBN NBPF10 NBR1 NBR2 NCALD NCAM2 NCAPD2 NCBP2 NCBP3 NCEH1 NCKAP1 NCKIPSD NCOA2 NCOA4
NCOR1 NCOR2 NCR2 NDE1 NDNF NDRG4 NDST3 NDUFA13 NDUFA6 NDUFA7 NDUFA8 NDUFAB1 NDUFAF3 NDUFAF4 NDUFAF5 NDUFAF6 NDUFB10 NDUFB11 NDUFB3 NDUFB6 NDUFB7 NDUFS6 NDUFV1 NECAB2 NECAP2
NECTIN1 NECTIN2 NEDD4 NEDD4L NEFM NEK1 NEK5 NEK7 NEK8 NELFA NEMF NEO1 NES NETO2 NEU1 NEURL1B NEURL2 NEURL3 NEXMIF NFASC NFAT5 NFATC2 NFATC3 NFATC4 NFE2L2
NFIB NFIL3 NFKB2 NFKBIA NFKBIL1 NFS1 NFU1 NGDN NGFR NHEJ1 NHERF1 NHLRC1 NHS NHSL1 NHSL1-AS1 NHSL2 NHSL3 NIBAN2 NICN1 NID2 NIF3L1 NIFK NIP7 NIPA1 NIPAL1
NIPAL3 NIPAL4 NIPBL NIPSNAP2 NIT1 NKAIN2 NKAIN3 NKD1 NKD2 NKIRAS1 NKX2-1 NLE1 NLRP8 NLRX1 NMB NME1 NME1-NME2 NME2 NME3 NME4 NME9 NMNAT1 NMRAL1 NMRK1 NMT2
NMU NMUR1 NOA1 NOB1 NOC3L NODAL NOG NOL10 NOL11 NOL3 NOL4 NOL4L NOL7 NOL9 NOM1 NOP10 NOP53 NOPCHAP1 NOTCH1 NOTUM NOXA1 NPAS2 NPAT NPBWR1 NPC1
NPDC1 NPFF NPHP3 NPHP3-ACAD11 NPHP3-AS1 NPHS1 NPPA-AS1 NPPB NPPC NPR1 NPR2 NPR3 NPTX1 NPTXR NPY NPY1R NPY2R NR0B1 NR1H3 NR2C1 NR2F1 NR2F2 NR4A1 NR4A2 NR4A3
NR6A1 NRARP NRBF2 NRF1 NRG1 NRG2 NRGN NRN1 NRN1L NRP1 NRTN NRXN2 NSA2 NSFL1C NSG1 NSG2 NSMCE4A NSUN2 NSUN4 NT5C NT5C1A NT5DC1 NT5DC3 NTAQ1 NTHL1
NTMT1 NTN4 NTRK2 NTRK3 NTS NTSR1 NUAK1 NUB1 NUDCD3 NUDT15 NUDT16L1 NUDT17 NUDT19 NUDT3 NUDT8 NUGGC NUP107 NUP153 NUP205 NUP210 NUP210P1 NUP43 NUS1 NUSAP1 NXN
NXNL2 NXPH2 NXT1 NYAP1 OAS3 OAZ1 OC90 OCA2 OCIAD2 OCLN OCRL ODAD1 ODAD3 ODAD4 ODAPH ODR4 OGFOD3 OGFR OIP5 OLFM2 OLFML2A OLFML2B OLFML3 OMA1 OMP
ONECUT2 OPN5 OPTN OR11H6 OR2A14 OR2L13 OR3A1 OR4N5 OR4S1 OR51I2 ORAI1 ORC1 ORC2 ORC4 ORC6 OS9 OSBPL10 OSBPL3 OSBPL8 OSCP1 OSGEPL1 OSGIN1 OSMR OSTF1 OTOF
OTOP2 OTOR OTUD3 OTULINL OVCA2 OXLD1 OXR1 OXSR1 OXTR P2RX4 P2RY1 P2RY11 P2RY2 P3H1 P3H2 P3H3 P3H4 P4HA1 P4HTM PABIR1 PABPC1 PABPC1L PABPC4 PACC1 PACS1
PADI6 PAFAH2 PAGR1 PAIP1 PAIP2 PAK6 PALD1 PALM3 PAM16 PAN2 PANK2 PAPSS2 PAQR4 PAQR5 PAQR8 PARK7 PARL PARM1 PARP1 PARP14 PARP16 PARP3 PARP6 PARVA PATZ1
PAWR PAX2 PAX5 PAX9 PBLD PCBD2 PCBP2 PCCB PCDH1 PCDH12 PCDH15 PCDH8 PCDHA10 PCDHA11 PCDHA12 PCDHA13 PCDHA2 PCDHA3 PCDHA4 PCDHA5 PCDHA7 PCDHA8 PCDHA9 PCDHAC1 PCDHB10
PCDHB11 PCDHB15 PCDHB17P PCDHB2 PCDHB3 PCDHB5 PCDHB7 PCDHB9 PCDHGA1 PCDHGA11 PCDHGA12 PCDHGA2 PCDHGA3 PCDHGA4 PCDHGA5 PCDHGA6 PCDHGA7 PCDHGB1 PCDHGB2 PCDHGB3 PCDHGB4 PCDHGB5 PCDHGB6 PCDHGB7 PCF11
PCGEM1 PCGF1 PCGF2 PCGF6 PCIF1 PCK2 PCM1 PCMTD2 PCNA PCNP PCNX1 PCOLCE2 PCOTH PCP4 PCP4L1 PCSK1 PCSK1N PCSK5 PCSK7 PCTP PDCD4 PDCL3 PDE3A PDE3B PDE4A
PDE5A PDE9A PDGFA PDGFC PDGFD PDGFRA PDGFRL PDK2 PDLIM1 PDLIM7 PDRG1 PDS5A PDSS2 PDZD9 PEAR1 PEBP4 PEG10 PELO PENK PERP PES1 PEX1 PEX26 PEX5 PEX7
PFDN2 PFDN4 PFKFB4 PFKL PFKM PFN2 PGAM1 PGAM5 PGAP4 PGBD2 PGCKA1 PGLS PGLYRP2 PGM2L1 PGPEP1 PGRMC2 PHACTR4 PHAX PHC1 PHF7 PHKA2 PHKB PHLDA1 PHLDA2 PHLDB1
PHLDB3 PHLPP1 PHTF2 PIERCE1 PIEZO1 PIGC PIGF PIGH PIGL PIGO PIGV PIGW PIH1D1 PIK3AP1 PIK3CA PIK3IP1 PIK3R1 PIK3R2 PIKFYVE PIM1 PIM2 PIN1 PINK1 PINX1 PIP5K1C
PIP5KL1 PIPOX PIR PITPNA PITPNC1 PITPNM1 PIWIL3 PJA2 PKHD1 PKN1 PKN3 PKNOX2 PKP4 PLAA PLAUR PLBD1 PLCB1 PLCB2 PLCB3 PLCD3 PLCE1 PLCL1 PLCL2 PLCXD3 PLD2
PLD6 PLEC PLEKHA3 PLEKHA6 PLEKHA7 PLEKHA8P1 PLEKHB2 PLEKHG1 PLEKHG2 PLEKHG4 PLEKHH2 PLEKHH3 PLEKHJ1 PLK1 PLK2 PLK3 PLOD2 PLOD3 PLPP3 PLPP6 PLRG1 PLSCR3 PLXDC1 PLXNA2 PLXNA4
PLXNB3 PMPCB PMS2P4 PNISR PNMT PNOC PNPLA3 PNPLA4 PNPLA6 PNPLA7 POC1B POC1B-GALNT4 POFUT3 POFUT4 POGK POGLUT1 POGLUT2 POLD2 POLD4 POLE2 POLG2 POLH POLI POLM POLR1B
POLR1D POLR1F POLR2B POLR2C POLR2D POLR2H POLR2I POLR2J4 POLR3A POLR3B POLR3E POLR3G POLR3H POM121L2 POMK PON3 POP7 POPDC1 POU2AF3 POU2F1 POU2F2 POU2F3 POU3F2 POU5F2 POU6F1
PPA1 PPA2 PPARD PPDPF PPFIBP1 PPFIBP2 PPIA PPIB PPIEL PPIF PPIL3 PPIL4 PPIL6 PPM1D PPM1F PPM1G PPM1H PPM1J PPME1 PPOX PPP1CB PPP1R14A PPP1R3B PPP1R3C PPP1R3E
PPP1R42 PPP1R9A PPP1R9B PPP2CB PPP2R2A PPP2R5A PPP2R5E PPP3R1 PPP4R2 PPP4R3B PPP5C PPP6C PPP6R2 PPRC1 PPT1 PPY PRAC2 PRAF2 PRAG1 PRAME PRDM1 PRDM5 PRDM8 PRDM9 PRDX1
PRDX5 PRELID1 PREP PRH1-PRR4 PRICKLE1 PRICKLE2 PRICKLE3 PRICKLE4 PRIM2 PRIMA1 PRKAA1 PRKAB1 PRKAB2 PRKAG1 PRKAR1A PRKCA PRKCD PRKCE PRKCG PRKCSH PRKCZ PRKD1 PRKY PRLHR PRMT1
PRMT2IP PRMT3 PRMT5 PRND PRNT PROKR1 PRPF18 PRPF38A PRPF4 PRPF40A PRPF40B PRPF6 PRPH PRPS1 PRPSAP1 PRR14 PRR23B PRR23C PRR5 PRRC1 PRRC2C PRRX1 PRSS12 PRSS23 PRSS27
PRSS30P PRSS35 PRSS48 PRSS56 PRTG PRUNE1 PRXL2A PSCA PSD3 PSENEN PSG1 PSG10P PSG11 PSG2 PSG3 PSG4 PSG5 PSG6 PSG7 PSG9 PSMA1 PSMA7 PSMB7 PSMC3IP PSMC4
PSMC5 PSMD1 PSMD11 PSMD3 PSMD6 PSMD8 PSMD9 PSME4 PSMF1 PSMG2 PSMG3 PSMG4 PSORS1C2 PSTK PSTPIP2 PTBP3 PTCD2 PTDSS2 PTGDS PTGER1 PTGR1 PTGR2 PTGS2 PTH1R PTH2
PTH2R PTHLH PTK6 PTMA PTMS PTP4A1 PTP4A2 PTPN1 PTPN11 PTPN13 PTPN14 PTPN6 PTPN9 PTPRA PTPRCAP PTPRD PTPRF PTPRK PTPRT PTRHD1 PUF60 PUM2 PUS7L PVRIG PXDN
PXDNL PXN PXYLP1 PYCARD PYGB PYGO2 PYM1 PYROXD1 QDPR QPCT QPCTL QRFP QRICH1 QSER1 QTMAN QTRT1 R3HCC1 RAB11FIP3 RAB11FIP4 RAB13 RAB14 RAB18 RAB21 RAB23 RAB24
RAB27A RAB2B RAB32 RAB33B RAB34 RAB39B RAB3IP RAB5IF RAB6A RAB8A RABAC1 RABEP1 RABGEF1 RABGGTA RAC1 RAC3 RAD21L1 RAD51D RAD51L3-RFFL RAD52 RAD54B RAD54L RADIL RAET1K RALB
RALGAPA1 RALGDS RALGPS2 RALY RAMP1 RAN RANBP10 RAP2C RAPGEF3 RARG RARS1 RASA1 RASAL1 RASAL2 RASEF RASGEF1A RASGEF1B RASGEF1C RASGRP1 RASGRP2 RASL11A RASSF3 RASSF5 RASSF6 RASSF7
RASSF8 RAVER2 RAX RBBP5 RBBP6 RBCK1 RBIS RBKS RBL1 RBM10 RBM12B RBM12B-AS1 RBM15 RBM15B RBM17 RBM19 RBM22 RBM24 RBM3 RBM39 RBM45 RBM48 RBM4B RBM8A RBMS3
RBPJL RCAN2 RCC1 RCCD1 RCOR1 RCOR2 RCOR3 RCVRN RDH5 REEP5 RELT REPS1 RERG RET RETREG3 REV1 REX1BD REXO1 REXO2 RFESD RFFL RFK RFPL2 RGCC RGL1
RGL2 RGMA RGMB RGPD5 RGPD8 RGS10 RGS2 RGS20 RGS4 RGS9 RHBDD2 RHBDL3 RHCG RHNO1 RHOC RHOF RHOG RHOQ RHOT1 RHOT2 RHOV RICTOR RIF1 RIGI RIIAD1
RILP RILPL1 RILPL2 RIMS3 RIN1 RIN2 RINT1 RIOK1 RIOX2 RIPOR3 RIT1 RLIM RMC1 RMDN1 RMRP RNASE7 RNASE8 RND2 RND3 RNF123 RNF126 RNF139 RNF14 RNF141 RNF144A
RNF146 RNF150 RNF207 RNF214 RNF215 RNF216 RNF216P1 RNF217-AS1 RNF224 RNF24 RNF39 RNF43 RNF7 RNFT2 RNLS RNU11 RNU4ATAC RNU5D-1 RNU5E-1 ROBO2 ROBO3 ROM1 ROMO1 ROR1 ROR2
RORA RORC RP9 RPAP3 RPGR RPIA RPL10 RPL10A RPL10L RPL11 RPL13A RPL13AP20 RPL13AP5 RPL15 RPL18 RPL18A RPL23A RPL23AP82 RPL26 RPL26L1 RPL27 RPL32 RPL32P3 RPL35 RPL36
RPL36A RPL36A-HNRNPH2 RPL36AL RPL38 RPL39 RPL39L RPL41 RPL5 RPLP0 RPLP1 RPN2 RPP14 RPP25 RPP25L RPP30 RPP40 RPRD2 RPRM RPRML RPS14 RPS15 RPS19 RPS19BP1 RPS20 RPS26
RPS27L RPS28 RPS29 RPS3A RPS4X RPS6KA3 RPS6KB1 RPS6KC1 RPSA RPUSD2 RRAD RRAGA RRAGB RRBP1 RRM2 RRP1 RRP12 RRP9 RRS1 RSAD1 RSBN1L RSF1 RSKR RSL24D1 RSPH6A
RTCB RTKN RTL8A RTL9 RTN4 RTN4R RTN4RL1 RUFY2 RUFY4 RUNX1 RUSC1-AS1 RUSC2 RUVBL2 RWDD3 RXFP3 RYR2 RYR3 S100A1 S100A3 S100A6 S100A9 S1PR1 S1PR3 SAA3P SAAL1
SACK1D SACK1H SAE1 SALL4 SAMD1 SAMD10 SAMD4A SAMD4B SAMD5 SAMD8 SAP25 SARAF SARS2 SART3 SAT1 SATB2 SATL1 SAXO4 SAXO5 SAXO6 SBDS SBDSP1 SBF1 SBK2 SCAF11
SCAF8 SCAI SCAMP1 SCAND1 SCAP SCARA5 SCARF2 SCARNA11 SCARNA16 SCARNA2 SCARNA20 SCG2 SCGB1C1 SCGB2A1 SCGB2A2 SCMH1 SCML2 SCN2A SCN3A SCN3B SCN5A SCN8A SCN9A SCNN1A SCNN1G
SCO1 SCO2 SCRIB SCRN2 SCUBE2 SDC1 SDC2 SDF2L1 SDHA SDHAF3 SDHC SDK1 SDK2 SEBOX SEC13 SEC14L1 SEC24B SEC24B-AS1 SEC31B SEC61A2 SEC61B SEC62 SECISBP2 SEL1L3 SELENOM
SELENON SELENOS SELL SEMA3C SEMA3F SEMA3G SEMA4B SEMA4C SEMA5A SEMA5B SEMA6A SEMA6B SENP1 SENP3 SENP3-EIF4A1 SEPHS2 SEPT5-GP1BB SEPTIN2 SEPTIN4 SEPTIN7 SERF2 SERP1 SERPINA7 SERPIND1 SERPINE1
SERPINE2 SERTAD1 SERTAD2 SERTAD3 SETBP1 SETD2 SETDB2 SEZ6L2 SF3A2 SF3A3 SF3B2 SFI1 SFMBT1 SFN SFR1 SFRP4 SFT2D3 SFTPA2 SFXN2 SGCE SGCZ SGF29 SGMS1 SGPL1 SGPP1
SH2B3 SH2D3A SH2D4B SH2D5 SH2D6 SH3BGRL3 SH3BP5L SH3GL1 SH3GL3 SH3GLB1 SH3GLB2 SH3KBP1 SH3PXD2B SH3RF3 SHB SHBG SHF SHISA7 SHISAL1 SHOC2 SHROOM1 SIAH2 SIDT1 SIDT2 SIGLECL1
SIK2 SIN3A SIPA1 SIPA1L3 SIRT4 SIRT5 SIX1 SIX5 SKIL SLAMF8 SLC11A2 SLC12A5 SLC12A6 SLC12A9 SLC13A2 SLC13A5 SLC14A1 SLC14A2 SLC16A11 SLC16A14 SLC16A5 SLC16A9 SLC17A5 SLC17A7 SLC17A8
SLC18A1 SLC18B1 SLC1A4 SLC1A5 SLC20A1 SLC22A11 SLC22A3 SLC22A4 SLC22A8 SLC23A3 SLC24A3 SLC25A1 SLC25A17 SLC25A19 SLC25A22 SLC25A23 SLC25A24 SLC25A28 SLC25A37 SLC25A38 SLC25A4 SLC25A45 SLC25A48 SLC25A5 SLC25A5-AS1
SLC25A51 SLC26A2 SLC26A4 SLC26A5 SLC26A6 SLC27A2 SLC27A4 SLC27A5 SLC28A2 SLC29A3 SLC2A10 SLC2A13 SLC2A3 SLC2A4 SLC2A4RG SLC2A8 SLC30A1 SLC30A10 SLC30A3 SLC30A4 SLC30A5 SLC30A9 SLC31A2 SLC32A1 SLC33A2
SLC34A1 SLC35A1 SLC35B1 SLC35B2 SLC35B4 SLC35E4 SLC35F3 SLC35G2 SLC36A1 SLC37A4 SLC38A10 SLC39A1 SLC39A10 SLC39A13 SLC39A14 SLC39A8 SLC43A2 SLC44A1 SLC44A3 SLC48A1 SLC4A1AP SLC4A2 SLC4A3 SLC4A8 SLC4A9
SLC50A1 SLC52A3 SLC5A10 SLC5A5 SLC60A1 SLC60A2 SLC61A1 SLC66A1LP SLC67A1-AS SLC6A1 SLC6A15 SLC6A17 SLC6A4 SLC6A6 SLC6A8 SLC6A9 SLC7A2 SLC7A5P2 SLC7A6 SLC7A7 SLC9A1 SLC9A4 SLC9A5 SLC9A7 SLC9A8
SLC9C1 SLCO3A1 SLCO4C1 SLFN12L SLFN5 SLFNL1 SLIRP SLIRP-OT1 SLIT3 SLITRK5 SLTM SLX4IP SMAD1 SMAD2 SMAD7 SMAGP SMARCA1 SMARCC2 SMARCD1 SMCO4 SMCP SMG7 SMG7-AS1 SMIM11 SMIM12
SMIM13 SMIM29 SMIM3 SMIM45 SMIM5 SMIM8 SMNDC1 SMOC1 SMPD2 SMPD4 SMPDL3A SMPDL3B SMTN SMTNL2 SMU1 SMUG1 SMYD5 SNAI1 SNAI2 SNAI3 SNAPC3 SNAPC4 SNAPC5 SNAR-C3 SNAR-C4
SNAR-E SNAR-F SNAR-G1 SNAR-G2 SNAR-H SNAR-I SNHG11 SNHG20 SNHG3 SNHG7 SNORA13 SNORA14A SNORA17A SNORA17B SNORA24 SNORA37 SNORA38 SNORA6 SNORA70 SNORA71D SNORA71E SNORA7A SNORA84 SNORD111B SNORD124
SNORD126 SNORD139 SNORD15A SNORD1C SNORD32A SNORD33 SNORD34 SNORD35A SNORD36A SNORD36B SNORD36C SNORD42B SNORD4A SNORD4B SNORD54 SNORD60 SNORD83A SNORD83B SNRK SNRNP35 SNRPB2 SNRPC SNRPD1 SNRPD2 SNRPE
SNTA1 SNTG1 SNUPN SNW1 SNX1 SNX10 SNX13 SNX15 SNX16 SNX17 SNX18 SNX19 SNX29 SNX3 SNX33 SOAT1 SOCS1 SOCS2 SOCS3 SOFU1 SOHLH1 SORCS3 SORD SORL1 SOST
SOWAHB SOX10 SOX12 SOX13 SOX15 SP1 SP4 SP5 SP9 SPACDR SPAG1 SPAG17 SPAG4 SPAG8 SPAG9 SPART-AS1 SPAST SPATA17 SPATA20 SPATA24 SPATA2L SPATA31E1 SPATA6L SPATS2 SPDEF
SPDL1 SPECC1 SPEF1 SPEF2 SPEG SPG11 SPHK1 SPHK2 SPI1 SPICE1 SPIDR SPINT2 SPMIP4 SPMIP8 SPNS1 SPOCD1 SPOCK1 SPP1 SPR SPRED1 SPRING1 SPRR1B SPRTN SPRY2 SPRY4
SPRYD4 SPRYD7 SPSB2 SPTB SPTBN1 SPTLC2 SPTSSB SPX SQOR SQSTM1 SRBD1 SRC SRCIN1 SRD5A1 SRD5A3 SRF SRGAP1 SRGAP3 SRP54 SRP9 SRPK2 SRPK3 SRPX SRRM3 SRRM4
SRRT SRSF10 SRSF2 SRSF4 SRSF8 SRSF9 SRXN1 SS18L1 SSBP1 SSH2 SSNA1 SSTR5 SSU72 SSX2IP ST13 ST3GAL5 ST6GAL1 ST6GAL2 ST6GALNAC4 ST8SIA1 STAG1 STAG2 STAG3L4 STAM STAM2
STAMBP STARD10 STARD13 STARD3 STAT2 STAT3 STAT6 STAU2 STBD1 STC1 STC2 STEAP1 STEAP1B STEAP2 STIM1 STIM2 STIP1 STK10 STK17A STK25 STK26 STK3 STK32B STK32C STK38
STK38L STK39 STK4 STMP1 STOML1 STON1 STON1-GTF2A1L STPG1 STPG2 STRA13 STRA8 STRIP2 STT3B STUB1 STUM STX10 STX16 STX16-NPEPL1 STX2 STX3 STX8 STXBP3 STXBP4 STYK1 STYXL1
STYXL2 SUDS3 SUFU SUGCT SUGP1 SUGT1 SUGT1P3 SULF2 SULT6B1 SUMF2 SUN5 SUOX SUPT7L SURF1 SURF2 SUSD5 SVIL SVIP SWAP70 SYCE3 SYCP2 SYCP2L SYK SYMPK SYNGAP1
SYNJ2 SYNM SYNRG SYS1 SYS1-DBNDD2 SYT1 SYT12 SYT17 SYT7 SYT8 SYTL2 TACR1 TADA1 TAF10 TAF12 TAF15 TAF1B TAF1C TAF3 TAF6L TAF7 TAFA2 TAFA3 TAFA5 TAGLN
TAMM41 TANGO6 TARBP2 TARS3 TAS1R1 TAS2R38 TASOR2 TBC1D10A TBC1D14 TBC1D2 TBC1D20 TBC1D21 TBC1D23 TBC1D24 TBC1D25 TBC1D2B TBC1D4 TBC1D8 TBC1D9 TBC1D9B TBCB TBL2 TBPL1 TBX1 TBX10
TBX18 TBX21 TBX3 TBX6 TCAF1 TCAM1P TCAP TCEA2 TCEAL1 TCERG1 TCF12 TCF7L1 TCHP TCN2 TCP11 TCTN3 TDP2 TDRD12 TDRD3 TDRD5 TDRD7 TDRKH TEAD2 TEC TECTA
TEDC1 TEDDM1 TEKT4 TELO2 TEN1 TEN1-CDK3 TENT5A TES TESC TESK1 TEX261 TEX264 TEX55 TFAM TFAP2C TFAP4 TFB2M TFE3 TFEB TFG TGDS TGFA TGFB1 TGFB1I1 TGFB2
TGFB3 TGFBI TGFBR1 TGIF2 TGIF2-RAB5IF TGM2 TH THADA THAP10 THAP11 THAP2 THAP3 THAP8 THBD THBS1 THBS3 THEM6 THOC5 THOC6 THRAP3 THRB THUMPD1 TIGD1 TIGD2 TIGD6
TIMCC TIMM22 TIMM44 TINF2 TIPARP TIPARP-AS1 TIPE2 TIPRL TJP1 TK1 TK2 TLCD1 TLCD3B TLCD4-RWDD3 TLE1 TLE3 TLL2 TLN2 TLR10 TLR3 TLR5 TLR6 TLX3 TM2D3 TM4SF18
TM4SF20 TM7SF2 TM7SF3 TMBIM1 TMBIM4 TMBIM6 TMC5 TMC6 TMC7 TMCC2 TMCO6 TMED3 TMEFF1 TMEFF2 TMEM102 TMEM105 TMEM106A TMEM106B TMEM106C TMEM107 TMEM109 TMEM114 TMEM116 TMEM120B TMEM121
TMEM121B TMEM127 TMEM131L TMEM132E TMEM132E-DT TMEM141 TMEM145 TMEM150C TMEM158 TMEM161A TMEM167B TMEM168 TMEM170A TMEM179B TMEM18 TMEM184A TMEM184C TMEM185B TMEM192 TMEM200B TMEM208 TMEM214 TMEM216 TMEM219 TMEM221
TMEM230 TMEM231 TMEM234 TMEM239 TMEM242 TMEM243 TMEM255A TMEM260 TMEM263 TMEM266 TMEM267 TMEM272 TMEM31 TMEM39A TMEM39B TMEM41B TMEM51 TMEM51-AS1 TMEM60 TMEM63B TMEM64 TMEM65 TMEM74B TMEM80 TMEM82
TMEM92 TMEM95 TMEM97 TMOD4 TMPO TMPRSS9 TMSB15A TMSB4X TMT1B TMTC2 TMTC4 TMX4 TNFAIP3 TNFAIP8L2-SCNM1 TNFRSF10A TNFRSF10A-DT TNFRSF10D TNFRSF11A TNFRSF12A TNFRSF14 TNFRSF21 TNFSF12 TNFSF12-TNFSF13 TNFSF13 TNIK
TNNI2 TNNT2 TNNT3 TNPO3 TNR TNRC18 TOMM20L TOMM22 TOMM40L TOMM5 TOMM6 TONSL TOP1MT TOP2A TOPBP1 TOPORS TOR1AIP1 TOR2A TOR4A TOX TOX4 TP53 TP53BP1 TP53BP2 TP53I11
TP53I13 TP53I3 TP53INP2 TPBG TPD52 TPD52L1 TPD52L2 TPGS1 TPGS2 TPH2 TPI1 TPI1P2 TPM1 TPMT TPPP3 TPR TPST1 TPTE2P6 TRA2A TRA2B TRABD2A TRADD TRAF2 TRAF4 TRAF6
TRAM1 TRAM2 TRAPPC1 TRAPPC12 TRAPPC14 TRAPPC2L TRAPPC3 TRAPPC5 TRAPPC6A TREX1 TRIB1 TRIB2 TRIB3 TRIM13 TRIM14 TRIM16 TRIM24 TRIM3 TRIM37 TRIM4 TRIM41 TRIM45 TRIM46 TRIM47 TRIM5
TRIM54 TRIM65 TRIM69 TRIM8 TRIM9 TRIO TRIOBP TRIP10 TRIR TRMO TRMT10A TRMT112 TRPC3 TRPC4 TRPC4AP TRPC7 TRPV2 TRRAP TSC2 TSC22D2 TSC22D3 TSEN54 TSFM TSGA10 TSHR
TSLIG3A TSLIG3C TSNAXIP1 TSPAN12 TSPAN14 TSPAN15 TSPAN16 TSPAN33 TSPAN6 TSPOAP1 TSPYL6 TSSC4 TSSK6 TTBK2 TTC13 TTC19 TTC21B TTC22 TTC31 TTC33 TTC5 TTC9B TTLL1 TTLL11 TTLL12
TTLL3 TTLL4 TTPAL TTYH2 TUBA1B TUBB4B TUBBP5 TUBD1 TUBE1 TUBG1 TUBGCP2 TUBGCP4 TUBGCP5 TUFM TUFT1 TWF1 TWF2 TXNDC16 TXNDC9 TXNL4B TXNRD1 TYRO3 TYSND1 TYW1 TYW1B
TYW2 TYW3 U2AF1 U2AF1L4 U2AF2 UBA6 UBAC2 UBAC2-AS1 UBALD1 UBAP1 UBASH3B UBC UBE2D1 UBE2D4 UBE2E1 UBE2E3 UBE2G1 UBE2G2 UBE2L6 UBE2Q1 UBE2Q2 UBE2Q2P1 UBE2W UBE3A UBE3D
UBE4B UBFD1 UBOX5 UBQLN1 UBQLN2 UBQLN4 UBR2 UBR7 UBTD2 UBTF UBXN1 UBXN2B UBXN4 UCHL3 UCK1 UCKL1 UGP2 UGT1A5 UIMC1 ULBP3 ULK2 ULK3 UMODL1-AS1 UNC13B UNC13D
UNC45A UNC5CL UNK UNKL UPK2 UQCC2 UQCC4 UQCR11 UQCRB UQCRC1 UQCRC2 UQCRH UQCRQ URGCP USB1 USF2 USH1G USO1 USP15 USP2 USP20 USP21 USP22 USP27X USP3
USP32 USP34 USP4 USP42 USP43 USP47 USP48 USP51 USP53 UST UTP23 UTP25 UTP3 UTP6 VASP VAV2 VBP1 VCF2 VCL VCP VDR VEGFA VEGFD VEZT VGLL3
VIM VIPAS39 VIRMA VKORC1 VMO1 VNN1 VNN3P VPS13C VPS13D VPS18 VPS25 VPS26A VPS33A VPS35 VPS35L VPS36 VPS37D VPS41 VPS45 VPS4A VPS54 VSIR VSTM2B VSTM2L VSX1
VTA1 VTI1A VTI1B VTRNA1-2 VTRNA2-1 VWA2 VWA5B2 VWCE WAPL WARS1 WARS2 WASF1 WASL WBP2 WBP4 WDR1 WDR18 WDR19 WDR25 WDR26 WDR33 WDR38 WDR41 WDR45 WDR54
WDR6 WDR62 WDR70 WDR73 WDR74 WDR82 WDR87 WDR88 WDR89 WDR90 WDR97 WFDC10A WFDC9 WHAMM WHRN WIF1 WIPF1 WIPF2 WIPF3 WNK1 WNT1 WNT11 WNT2B WNT3A WNT7A
WNT7B WNT8A WNT9A WSCD1 WT1 WT1-AS WWC1 WWC2 WWC2-AS2 WWOX XDH XKR5 XKR9 XPNPEP3 XPO5 XPO7 XPR1 XRCC5 XRCC6 XTBD1 XXYLT1 XYLB YAF2 YAP1 YARS2
YBEY YBX2 YDJC YIPF6 YJU2 YKT6 YLPM1 YOD1 YPEL2 YTHDF1 YTHDF2 YWHAG YWHAH-AS1 YY1 ZAR1L ZBBX ZBED3 ZBP1 ZBTB11 ZBTB21 ZBTB33 ZBTB34 ZBTB39 ZBTB40 ZBTB45
ZBTB7A ZBTB7B ZC2HC1A ZC3H10 ZC3H12A ZC3H12C ZC3H12D ZC3H13 ZC3H7A ZC3H7B ZC3HAV1L ZC4H2 ZCCHC18 ZCCHC3 ZCCHC4 ZCCHC9 ZDHHC1 ZDHHC13 ZDHHC18 ZDHHC21 ZDHHC22 ZDHHC6 ZDHHC8BP ZEB1 ZEB1-AS1
ZEB2 ZEB2-AS1 ZFAND4 ZFAND6 ZFC3H1 ZFP14 ZFP36L1 ZFP36L2 ZFP42 ZFP62 ZFP64 ZFP91 ZFP91-CNTF ZFPM1 ZFTA ZFTRAF1 ZFX ZFY ZFYVE16 ZFYVE26 ZGPAT ZGRF1 ZHX1 ZHX1-C8orf76 ZHX2
ZKSCAN2 ZMIZ1 ZMYM2 ZMYM3 ZMYM5 ZMYND10 ZNF114 ZNF134 ZNF140 ZNF142 ZNF180 ZNF184 ZNF185 ZNF20 ZNF205 ZNF207 ZNF208 ZNF212 ZNF219 ZNF221 ZNF23 ZNF234 ZNF25 ZNF250 ZNF251
ZNF256 ZNF266 ZNF268 ZNF274 ZNF277 ZNF280A ZNF280B ZNF280C ZNF282 ZNF3 ZNF302 ZNF319 ZNF322 ZNF34 ZNF341 ZNF346 ZNF354A ZNF383 ZNF385D ZNF398 ZNF416 ZNF417 ZNF425 ZNF436 ZNF436-AS1
ZNF438 ZNF449 ZNF460 ZNF469 ZNF48 ZNF502 ZNF503 ZNF503-AS1 ZNF503-AS2 ZNF511 ZNF527 ZNF544 ZNF548 ZNF551 ZNF554 ZNF555 ZNF559 ZNF559-ZNF177 ZNF568 ZNF576 ZNF580 ZNF582 ZNF584 ZNF585A ZNF592
ZNF593 ZNF594 ZNF607 ZNF611 ZNF616 ZNF618 ZNF620 ZNF638 ZNF639 ZNF665 ZNF674 ZNF675 ZNF684 ZNF687 ZNF691 ZNF692 ZNF697 ZNF7 ZNF70 ZNF700 ZNF703 ZNF706 ZNF746 ZNF761 ZNF763
ZNF765 ZNF767P ZNF768 ZNF772 ZNF775 ZNF777 ZNF778 ZNF786 ZNF787 ZNF8 ZNF814 ZNF821 ZNF829 ZNF830 ZNF843 ZNF860 ZNF883 ZNHIT1 ZNHIT2 ZNHIT6 ZNRD2 ZNRF1 ZNRF2 ZNRF2P2 ZNRF3
ZPBP ZRANB2 ZSCAN10 ZSCAN12 ZSCAN16 ZSCAN2 ZSCAN21 ZSCAN25 ZSCAN29 ZSWIM4 ZSWIM6 ZSWIM7 ZW10 ZXDB ZYX ZZZ3

Gene set: CTCF_A549_hg19_8
